Structure: somatic cell
Species: Caenorhabditis elegans
Database: WormBase anatomy annotations
Description: Nucleated cell which has a diploid set of chromosomes.
Identifier: WBbt:0008378
Parent terms: is a Cell

Genes expressed here (77):
- dxbp-1 (DNA/RNA-binding protein Kin17 WH-like domain-containing protein): WBPaper00038444
- tiar-1 (Cytotoxic granule-associated RNA binding protein tiar-1;RRM domain-containing protein): WBPaper00044006; WBPaper00049191
- vha-12 (V-type proton ATPase subunit B 1): WBPaper00040818
- cebp-2 (CCAAT/enhancer-binding protein homolog 2): WBPaper00049248
- mog-7 (GCF C-terminal domain-containing protein): WBPaper00062146
- zipt-7.2 (Zinc transporter zipt-7.2): WBPaper00054685
- dao-5 (Nucleolar protein dao-5): WBPaper00041268
- mut-7 (Exonuclease mut-7): WBPaper00045091
- cdk-11.2 (Cyclin-dependent kinase 11.2): WBPaper00054706
- cebp-1 (CCAAT/enhancer-binding protein homolog 1): WBPaper00065994
- cec-4 (Chromo domain-containing protein cec-4): WBPaper00048885
- nhj-1 (MRG domain-containing protein): WBPaper00049336
- rsr-2 (SRRM2 protein homolog rsr-2): WBPaper00042477
- lin-15B (Protein lin-15B): WBPaper00053321
- henn-1 (Small RNA 2'-O-methyltransferase): WBPaper00041020
- hsf-1 (Heat shock transcription factor hsf-1): WBPaper00050199
- manf-1 (Mesencephalic astrocyte-derived neurotrophic factor homolog): WBPaper00056823
- sacy-1 (RNA helicase): WBPaper00041364; WBPaper00059334
- ccr-4 (poly(A)-specific ribonuclease): WBPaper00043886
- eif-3.G (Eukaryotic translation initiation factor 3 subunit G): WBPaper00061749
- tra-1 (Sex-determining transformer protein 1): WBPaper00055981
- plp-1 (Transcriptional activator plp-1): WBPaper00060526
- hlh-30 (Helix-loop-helix protein 30): WBPaper00042262
- wee-1.3 (Membrane-associated tyrosine- and threonine-specific cdc2-inhibitory kinase wee-1.3): WBPaper00045850
- srgp-1 (Rho-GAP domain-containing protein): WBPaper00037766
- let-858 (Pre-mRNA-splicing factor CWC22 homolog): WBPaper00005117; WBPaper00060886
- mrg-1 (Mortality factor related protein 1): WBPaper00048776
- lin-40 (DIOX_N domain-containing protein;ELM2 domain-containing protein): WBPaper00005022
- rgl-1 (Ral guanine nucleotide dissociation stimulator-like 1): WBPaper00056741
- mtr-4 (mRNA transport homolog 4): WBPaper00060530
- daf-16 (Forkhead box protein O): WBPaper00053763
- lgx-1 (EGF-like domain-containing protein): WBPaper00041310
- csr-1 (Piwi domain-containing protein): WBPaper00061137
- him-1 (Structural maintenance of chromosomes protein 1): WBPaper00049196
- nrde-3 (Nuclear RNAi defective-3 protein): WBPaper00067134
- cah-3 (Putative carbonic anhydrase 3): WBPaper00050200
- morc-1 (ATPase morc-1): WBPaper00051265
- set-26 (Histone-lysine N-methyltransferase set-26): WBPaper00054410
- sid-3 (Tyrosine-protein kinase sid-3): WBPaper00053019
- sur-5 (Acetoacetyl-CoA synthetase): WBPaper00032513
- ogt-1 (UDP-N-acetylglucosamine--peptide N-acetylglucosaminyltransferase;protein O-GlcNAc transferase): WBPaper00060410
- lsm-1 (U6 snRNA-associated Sm-like protein LSm1): WBPaper00047010
- sid-5 (Systemic RNA interference defective protein 5): WBPaper00041563
- lsm-4 (putative U6 snRNA-associated Sm-like protein LSm4): WBPaper00047010
- lin-56 (Protein lin-56): WBPaper00037906
- grp-1 (GTP exchange factor for ARFs 1): WBPaper00045516
- car-1 (Protein LSM14 homolog car-1): WBPaper00059203
- pan-1 (P-granule-associated novel protein 1): WBPaper00040830
- alg-1 (Protein argonaute-1): WBPaper00054758
- let-607 (CREB-H transcription factor homolog let-607): WBPaper00049966
- nhr-57 (Nuclear hormone receptor family member nhr-57): WBPaper00056812
- set-21 (SET domain-containing protein): WBPaper00064543
- chts-1 (EGF-like domain-containing protein;Peritrophic membrane chitin binding protein): WBPaper00041310
- hmg-4 (FACT complex subunit SSRP1-A): WBPaper00055013
- chd-1 (Chromodomain-helicase-DNA-binding protein 1): WBPaper00062707
- sec-22 (Vesicle-trafficking protein SEC22b): WBPaper00050534
- dcr-1 (Death-promoting deoxyribonuclease): WBPaper00037884
- vbh-1 (RNA helicase): WBPaper00045379
- ife-4 (Eukaryotic translation initiation factor 4E-4): WBPaper00057093
- his-71 (Histone H3.3 type 1): WBPaper00054191
- his-72 (Histone H3.3 type 2): WBPaper00054191; WBPaper00065567
- dhc-1 (Dynein heavy chain, cytoplasmic): WBPaper00051553
- tlk-1 (Protein kinase domain-containing protein;Serine/threonine-protein kinase tousled-like 1): WBPaper00056024
- top-2 (DNA topoisomerase 2 top-2): WBPaper00061434
- alg-2 (Protein argonaute-1): WBPaper00054758
- rde-12 (DEAD-box ATP-dependent RNA helicase rde-12): WBPaper00045089; WBPaper00045090
- sup-46 (RRM domain-containing protein): WBPaper00051515
- dlc-1 (Dynein light chain 1, cytoplasmic): WBPaper00055334
- cdk-11.1 (Cyclin-dependent kinase 11.1): WBPaper00054706
- tdpt-1 (5'-tyrosyl-DNA phosphodiesterase): WBPaper00062597
- gla-3 (C3H1-type domain-containing protein): WBPaper00028398
- mut-16 (MUTator): WBPaper00045091
- tcer-1 (Transcription elongation regulator 1;WW domain-containing protein): WBPaper00042071
- pbrm-1 (Bromo domain-containing protein;HMG box domain-containing protein): WBPaper00040473
- vps-52 (Vacuolar protein sorting-associated protein 52 homolog): WBPaper00044484
- viro-2 (WH1 domain-containing protein): WBPaper00053019
- cec-1 (Chromo domain-containing protein cec-1): WBPaper00055193

Genes expressed here: WBPaper00045985 (4):
- cey-2 (CSD domain-containing protein)
- cey-1 (CSD domain-containing protein)
- cey-4 (CSD domain-containing protein)
- cey-3 (CSD domain-containing protein)

Genes expressed here: WBPaper00064201 (4):
- sna-1 (Small Nuclear RNA (snRNA) Associated protein)
- sna-2 (Small Nuclear RNA (snRNA) Associated protein)
- sna-3 (NADAR domain-containing protein)
- sut-1 (SUppressor of Tau pathology)

Genes expressed here: WBPaper00065569 (6):
- hil-4 (Histone H1.4)
- his-61 (Histone H2A)
- his-64 (Histone H4)
- rpl-27A (Large ribosomal subunit protein uL15)
- rpl-7 (Large ribosomal subunit protein uL30)
- rplp-0 (Large ribosomal subunit protein uL10)
